SLX4 (Homo sapiens): relations recorded in curated interaction databases

SLX4 interacts with AASDHPPT (IntAct) [PMID 19596235]; AATF (BioGRID) [PMID 37071664]; ACAD11 (BioGRID) [PMID 37071664]; ACTL6A (BioGRID) [PMID 37071664]; ADNP (BioGRID) [PMID 37071664]; AFF3 (BioGRID) [PMID 37071664]; AFF4 (BioGRID) [PMID 37071664]; AHCYL1 (IntAct) [PMID 19596235]; AHCYL2 (IntAct) [PMID 19596235]; AKAP11 (IntAct) [PMID 19596235]; AKAP8L (BioGRID) [PMID 37071664]; ALB (IntAct) [PMID 19596235]; ALKBH2 (IntAct) [PMID 19596235]; ANKRD17 (IntAct) [PMID 19596235]; AP1B1 (BioGRID) [PMID 37071664]; AP1M1 (BioGRID) [PMID 37071664]; AP2A1 (BioGRID) [PMID 37071664]; AP2A2 (BioGRID) [PMID 37071664]; AP2B1 (BioGRID) [PMID 37071664]; AP2M1 (BioGRID) [PMID 37071664]; AP3B1 (BioGRID) [PMID 37071664]; AP3M1 (IntAct/BioGRID) [PMID 19596235, 37071664]; APP (BioGRID) [PMID 21832049]; ARHGAP11A (BioGRID) [PMID 37071664]; ARHGEF2 (BioGRID) [PMID 37071664].
SLX4 interacts with ARID3B (BioGRID) [PMID 37071664]; ASPRV1 (IntAct) [PMID 19596235]; ATAD3B (BioGRID) [PMID 37071664]; ATG7 (IntAct) [PMID 19596235]; ATP5MK (IntAct) [PMID 19596235]; ATP5PO (IntAct) [PMID 19596235]; ATRX (BioGRID) [PMID 37071664]; ATXN7 (BioGRID) [PMID 37071664]; ATXN7L1 (BioGRID) [PMID 37071664]; BAG5 (IntAct) [PMID 19596235]; BARD1 (BioGRID) [PMID 37071664]; BAZ2B (BioGRID) [PMID 37071664]; BCAR1 (BioGRID) [PMID 33001583]; BLM (BioGRID) [PMID 37071664]; BRCA1 (IntAct/BioGRID) [PMID 29656893, 37071664]; BRCA2 (BioGRID) [PMID 37071664]; BRD2 (BioGRID) [PMID 37071664]; BRD4 (BioGRID) [PMID 37071664]; BRIP1 (BioGRID) [PMID 37071664]; C11orf58 (IntAct) [PMID 19596235]; C1orf131 (BioGRID) [PMID 37071664]; CALML3 (IntAct) [PMID 19596235]; CALML5 (IntAct) [PMID 19596235]; CAND1 (IntAct) [PMID 19596235]; CBX4 (BioGRID) [PMID 37071664].
SLX4 interacts with CCDC77 (BioGRID) [PMID 37071664]; CCNT1 (BioGRID) [PMID 37071664]; CDC7 (BioGRID) [PMID 37071664]; CDC73 (BioGRID) [PMID 37071664]; CDK11A (BioGRID) [PMID 37071664]; CDSN (IntAct) [PMID 19596235]; CENPB (BioGRID) [PMID 37071664]; CHAMP1 (BioGRID) [PMID 37071664]; CHD1 (BioGRID) [PMID 37071664]; CHD9 (BioGRID) [PMID 37071664]; CHEK1 (IntAct) [PMID 19596235]; CLINT1 (BioGRID) [PMID 37071664]; CNN3 (IntAct) [PMID 19596235]; COP1 (BioGRID) [PMID 37689310]; COPG1 (IntAct) [PMID 19596235]; CREBBP (BioGRID) [PMID 37071664]; CRNKL1 (BioGRID) [PMID 37071664]; CSNK1A1 (BioGRID) [PMID 37071664]; CSNK1E (BioGRID) [PMID 37071664]; CSNK2A1 (IntAct) [PMID 19596235]; CSNK2B (IntAct) [PMID 19596235]; CTR9 (BioGRID) [PMID 37071664]; CTTN (IntAct) [PMID 19596235]; CWC15 (IntAct) [PMID 19596235]; CWF19L2 (BioGRID) [PMID 37071664].
SLX4 interacts with DAXX (BioGRID) [PMID 37071664]; DCAF1 (IntAct) [PMID 19596235, 24412650]; DCAF10 (IntAct/BioGRID) [PMID 19596235]; DCD (BioGRID) [PMID 32398829]; DCLRE1A (BioGRID) [PMID 37071664]; DCLRE1B (BioGRID) [PMID 22907656]; DDB1 (IntAct/BioGRID) [PMID 22902628, 24412650]; DDX18 (BioGRID) [PMID 37071664]; DDX24 (IntAct) [PMID 19596235]; DDX39A (IntAct) [PMID 19596235]; DDX47 (BioGRID) [PMID 37071664]; DDX52 (BioGRID) [PMID 37071664]; DEPDC7 (IntAct) [PMID 19596235]; DHX30 (BioGRID) [PMID 37071664]; DHX40 (BioGRID) [PMID 37071664]; DMWD (IntAct) [PMID 19596235]; DNAJB6 (IntAct) [PMID 19596235]; DNAJC9 (IntAct) [PMID 19596235]; DSC1 (IntAct) [PMID 19596235]; EGLN3 (IntAct/BioGRID) [PMID 26972000]; ELL (BioGRID) [PMID 37071664]; ELOA (BioGRID) [PMID 37071664]; EME1 (IntAct/BioGRID) [PMID 19595721, 19596235, 19596236, 24412650, 31495888, 32398829 and 1 more]; EMSY (BioGRID) [PMID 37071664]; EP400 (BioGRID) [PMID 37071664].
SLX4 interacts with EPB41L3 (IntAct) [PMID 19596235]; ERCC1 (IntAct/BioGRID/HPRD) [PMID 19595721, 19596235, 19596236, 21240275, 22902628, 23033263 and 9 more]; ERCC4 (IntAct/BioGRID/HPRD) [PMID 19595721, 19595722, 19596235, 19596236, 21240275, 22902628 and 12 more]; ERCC6 (BioGRID) [PMID 37071664]; ERG (IntAct) [PMID 35914814]; ESF1 (BioGRID) [PMID 37071664]; ESR2 (BioGRID) [PMID 29509190]; ESS2 (BioGRID) [PMID 37071664]; F7 (IntAct) [PMID 19596235]; FABP5 (IntAct) [PMID 19596235]; FAM32A (BioGRID) [PMID 37071664]; FANCD2 (BioGRID) [PMID 21464321, 24794430]; FANCI (BioGRID) [PMID 37071664]; FARSB (IntAct) [PMID 19596235]; FLG (IntAct) [PMID 19596235]; FLNA (IntAct) [PMID 19596235]; FTO (IntAct) [PMID 19596235]; GFM1 (IntAct) [PMID 19596235]; GFM2 (IntAct) [PMID 19596235]; GID8 (IntAct/BioGRID) [PMID 19596235]; GNPAT (IntAct) [PMID 19596235]; GPATCH4 (IntAct) [PMID 19596235]; GPHN (IntAct) [PMID 19596235]; GPN3 (IntAct) [PMID 19596235]; GSK3A (BioGRID) [PMID 37071664].
SLX4 interacts with GSK3B (BioGRID) [PMID 37071664]; GTF2F1 (BioGRID) [PMID 37071664]; GTF2F2 (BioGRID) [PMID 37071664]; GTPBP4 (BioGRID) [PMID 37071664]; GTSE1 (BioGRID) [PMID 37071664]; GYS1 (IntAct) [PMID 19596235]; H1-0 (BioGRID) [PMID 37071664]; HCFC1 (IntAct/BioGRID) [PMID 19596235, 37071664]; HNF4A (IntAct/BioGRID) [PMID 35140242]; HOXB9 (IntAct) [PMID 19596235]; HOXC9 (IntAct) [PMID 19596235]; HP (IntAct) [PMID 19596235]; HSD17B4 (BioGRID) [PMID 37071664]; HSPB1 (IntAct) [PMID 19596235]; IGHA1 (IntAct) [PMID 19596235]; IGHM (IntAct) [PMID 19596235]; IGKV1-5 (IntAct) [PMID 19596235]; IGLC1 (IntAct) [PMID 19596235]; IK (BioGRID) [PMID 37071664]; ING3 (BioGRID) [PMID 37071664]; IPO7 (IntAct) [PMID 19596235]; IQGAP3 (BioGRID) [PMID 37071664]; IQSEC1 (BioGRID) [PMID 37071664]; IRF2BP2 (BioGRID) [PMID 37071664]; KAT14 (BioGRID) [PMID 37071664].
SLX4 interacts with KBTBD7 (BioGRID) [PMID 37071664]; KEAP1 (IntAct/BioGRID) [PMID 19596235, 31495888]; KIF18A (BioGRID) [PMID 37071664]; KIF23 (BioGRID) [PMID 37071664]; KIF2A (BioGRID) [PMID 37071664]; KIF2C (BioGRID) [PMID 37071664]; KIN (BioGRID) [PMID 37071664]; KPNA1 (IntAct/BioGRID) [PMID 19596235, 33961781]; KPNA3 (IntAct) [PMID 19596235]; KPNA4 (IntAct) [PMID 19596235]; KPNA5 (BioGRID) [PMID 37071664]; KRT4 (IntAct) [PMID 19596235]; LARP7 (IntAct) [PMID 19596235]; LRIF1 (BioGRID) [PMID 37071664]; LRRC1 (IntAct/BioGRID) [PMID 19596235]; MAD2L1 (BioGRID) [PMID 33961781]; MAGED1 (IntAct) [PMID 19596235]; MAML1 (BioGRID) [PMID 37071664]; MCM10 (BioGRID) [PMID 37071664]; MCM9 (BioGRID) [PMID 37071664]; MDC1 (IntAct/BioGRID) [PMID 29656893]; MDN1 (BioGRID) [PMID 37071664]; MEPCE (IntAct) [PMID 19596235]; MFAP1 (BioGRID) [PMID 37071664]; MGA (BioGRID) [PMID 37071664].
SLX4 interacts with MICU1 (IntAct) [PMID 19596235]; MIS18BP1 (BioGRID) [PMID 37071664]; MKLN1 (IntAct) [PMID 19596235]; MLH3 (BioGRID) [PMID 37071664]; MLLT1 (BioGRID) [PMID 37071664]; MORC2 (BioGRID) [PMID 37071664]; MRE11 (BioGRID) [PMID 25533185, 37071664]; MRPL15 (IntAct) [PMID 19596235]; MRPL41 (IntAct) [PMID 19596235]; MRPL44 (IntAct) [PMID 19596235]; MRPL58 (IntAct) [PMID 19596235]; MRPL9 (IntAct) [PMID 19596235]; MRPS11 (IntAct) [PMID 19596235]; MRPS16 (IntAct) [PMID 19596235]; MRPS21 (IntAct) [PMID 19596235]; MRPS31 (IntAct) [PMID 19596235]; MSH2 (IntAct/BioGRID) [PMID 19596235, 22902628, 31495888, 32398829, 37071664]; MSH3 (IntAct/BioGRID) [PMID 19596235, 31495888, 37071664]; MSH6 (BioGRID) [PMID 22902628, 31495888, 37071664]; MUS81 (IntAct/BioGRID/HPRD) [PMID 19595721, 19596235, 19596236, 21240275, 21516116, 22902628 and 16 more]; MYBL2 (BioGRID) [PMID 37071664]; MYH11 (IntAct) [PMID 19596235]; MYO1C (IntAct) [PMID 19596235]; NBN (BioGRID) [PMID 25533185, 37071664]; NCAPD3 (IntAct/BioGRID) [PMID 19596235, 37071664].
SLX4 interacts with NCAPG2 (BioGRID) [PMID 37071664]; NCAPH2 (BioGRID) [PMID 37071664]; NDUFA9 (BioGRID) [PMID 37071664]; NEDD9 (IntAct) [PMID 20360068]; NELFA (BioGRID) [PMID 37071664]; NIPBL (BioGRID) [PMID 37071664]; NKRF (BioGRID) [PMID 37071664]; NMD3 (IntAct) [PMID 19596235]; NOL8 (BioGRID) [PMID 37071664]; NOP14 (BioGRID) [PMID 37071664]; NOP53 (IntAct/BioGRID) [PMID 19596235]; NOP58 (BioGRID) [PMID 37071664]; NRDC (IntAct) [PMID 19596235]; NSMCE2 (BioGRID) [PMID 34187905]; NUP153 (IntAct) [PMID 19596235]; NUP155 (IntAct) [PMID 19596235]; NUP188 (IntAct/BioGRID) [PMID 19596235]; NUP43 (BioGRID) [PMID 37689310]; NUP50 (IntAct/BioGRID) [PMID 19596235]; NUP93 (IntAct) [PMID 19596235]; ODF2 (BioGRID) [PMID 37071664]; PAF1 (BioGRID) [PMID 37071664]; PARK7 (IntAct) [PMID 19596235]; PARP1 (IntAct) [PMID 19596235]; PAXIP1 (BioGRID) [PMID 37071664].
SLX4 interacts with PCNA (BioGRID) [PMID 22902628]; PDCD11 (BioGRID) [PMID 37071664]; PDCD2L (IntAct) [PMID 19596235]; PDS5A (BioGRID) [PMID 37071664]; PDS5B (BioGRID) [PMID 37071664]; PES1 (BioGRID) [PMID 37071664]; PEX5 (IntAct) [PMID 19596235]; PGAM5 (IntAct/BioGRID) [PMID 19596235, 31495888, 37071664]; PHF8 (BioGRID) [PMID 37071664]; PIAS1 (BioGRID) [PMID 34187905, 37071664]; PIAS3 (BioGRID) [PMID 37071664]; PIAS4 (BioGRID) [PMID 33961781, 37071664]; PIN1 (IntAct) [PMID 19596235]; PIP (BioGRID) [PMID 32398829]; PLK1 (IntAct/BioGRID) [PMID 19596235, 22902628, 25659891, 25852190, 31495888, 32707033 and 1 more]; PLK3 (BioGRID) [PMID 12548019]; PLS3 (IntAct) [PMID 19596235]; PML (BioGRID) [PMID 34795231, 37071664]; PNMA2 (IntAct/BioGRID) [PMID 19596235]; POGZ (BioGRID) [PMID 37071664]; POLDIP3 (BioGRID) [PMID 37071664]; POLK (BioGRID) [PMID 37071664]; POLQ (BioGRID) [PMID 37071664]; POLR2A (BioGRID) [PMID 32398829]; POLR2G (IntAct) [PMID 19596235].
SLX4 interacts with PPHLN1 (BioGRID) [PMID 37071664]; PPIL2 (BioGRID) [PMID 37071664]; PPIL4 (BioGRID) [PMID 37071664]; PPM1G (IntAct) [PMID 19596235]; PPP2R2C (IntAct) [PMID 19596235]; PPP2R2D (IntAct) [PMID 19596235]; PPP2R3A (IntAct) [PMID 19596235]; PRKCI (IntAct) [PMID 19596235]; PRPF3 (BioGRID) [PMID 37071664]; PRPF31 (IntAct) [PMID 19596235]; PRPF4 (BioGRID) [PMID 37071664]; PRPF6 (BioGRID) [PMID 37071664]; PSMB4 (IntAct/BioGRID) [PMID 19596235]; PSME3IP1 (IntAct) [PMID 19596235]; PYCR2 (BioGRID) [PMID 37071664]; RACGAP1 (BioGRID) [PMID 37071664]; RAD21 (BioGRID) [PMID 37071664]; RAD50 (BioGRID) [PMID 37071664]; RAD54L2 (IntAct/BioGRID) [PMID 19596235, 37071664]; RAN (IntAct) [PMID 19596235]; RANBP2 (BioGRID) [PMID 37071664]; RANBP9 (IntAct) [PMID 19596235]; RANGAP1 (IntAct) [PMID 19596235]; RBM15 (BioGRID) [PMID 37071664]; RBM22 (BioGRID) [PMID 37071664].
SLX4 interacts with RBM26 (BioGRID) [PMID 37071664]; RBM33 (BioGRID) [PMID 37071664]; RBM6 (BioGRID) [PMID 37071664]; RBMX (BioGRID) [PMID 37071664]; RECQL5 (BioGRID) [PMID 37071664]; RESF1 (BioGRID) [PMID 37071664]; REV1 (BioGRID) [PMID 37071664]; REV3L (BioGRID) [PMID 37071664]; REXO1 (BioGRID) [PMID 37071664]; RNF138 (IntAct) [PMID 19596235]; RNF169 (BioGRID) [PMID 37071664]; RNF4 (BioGRID) [PMID 29180619]; RNH1 (IntAct) [PMID 19596235]; RPA1 (BioGRID) [PMID 25533185]; RPRD2 (BioGRID) [PMID 37071664]; RPS27A (BioGRID) [PMID 37071664]; RPS4X (BioGRID) [PMID 37071664]; RRBP1 (IntAct) [PMID 19596235]; RTEL1 (BioGRID) [PMID 31495888, 32398829, 37071664]; S100A8 (IntAct) [PMID 19596235]; SALL1 (BioGRID) [PMID 37071664]; SART1 (IntAct) [PMID 19596235]; SCRIB (IntAct) [PMID 19596235]; SDE2 (IntAct) [PMID 19596235]; SEC23A (BioGRID) [PMID 37071664].
SLX4 interacts with SEH1L (IntAct) [PMID 19596235]; SENP6 (BioGRID) [PMID 37071664]; SERPINA1 (IntAct) [PMID 19596235]; SERPINB4 (IntAct) [PMID 19596235]; SERPINB5 (IntAct) [PMID 19596235]; SH3GLB2 (BioGRID) [PMID 37071664]; SIRT1 (BioGRID) [PMID 37071664]; SIRT6 (BioGRID) [PMID 34244565]; SLC25A1 (IntAct) [PMID 19596235]; SLC25A13 (IntAct) [PMID 19596235]; SLC5A3 (IntAct) [PMID 19596235]; SLF2 (BioGRID) [PMID 37071664]; SLU7 (BioGRID) [PMID 37071664]; SLX1A (IntAct/BioGRID/HPRD) [PMID 19595721, 19596235, 19596236, 23093618, 24012755, 31495888 and 2 more]; SLX1B (IntAct/BioGRID/HPRD) [PMID 19595721, 19596235, 19596236, 23093618, 24012755, 31495888 and 2 more]; SLX4IP (IntAct/BioGRID) [PMID 19596235, 22902628, 31495888, 32398829, 37071664]; SMARCA4 (BioGRID) [PMID 37071664]; SMC1A (BioGRID) [PMID 37071664]; SMC3 (BioGRID) [PMID 37071664]; SNW1 (BioGRID) [PMID 37071664]; SPRTN (BioGRID) [PMID 22902628]; SPTY2D1 (BioGRID) [PMID 37071664]; SQSTM1 (IntAct) [PMID 19596235]; SRPX (IntAct) [PMID 19596235]; SUGP1 (BioGRID) [PMID 37071664].
SLX4 interacts with SUMO1 (BioGRID) [PMID 25533188, 37071664]; SUMO2 (BioGRID) [PMID 19394292, 25533185, 25533188]; SUMO3 (BioGRID) [PMID 25533188]; SUPT16H (BioGRID) [PMID 37071664]; SUPT20H (BioGRID) [PMID 37071664]; SUPT5H (BioGRID) [PMID 37071664]; SUPT6H (BioGRID) [PMID 37071664]; TBC1D4 (IntAct) [PMID 19596235]; TCF20 (BioGRID) [PMID 37071664]; TCOF1 (IntAct) [PMID 19596235]; TERF2 (IntAct/BioGRID/HPRD) [PMID 19596235, 19596236, 23994477, 24012755, 25533185, 31495888 and 2 more]; TERF2IP (IntAct/BioGRID) [PMID 19596235, 22902628, 31495888, 34187905, 37071664]; TEX10 (IntAct/BioGRID) [PMID 19596235, 37071664]; TF (IntAct) [PMID 19596235]; TGM3 (IntAct) [PMID 19596235]; TIMM44 (IntAct) [PMID 19596235]; TIPRL (IntAct) [PMID 19596235]; TK1 (IntAct) [PMID 19596235]; TLK2 (BioGRID) [PMID 37071664]; TOPBP1 (BioGRID) [PMID 25030699, 31495888, 37071664]; TP53BP1 (IntAct/BioGRID) [PMID 29656893]; TPX2 (BioGRID) [PMID 37071664]; TRIM24 (BioGRID) [PMID 37071664]; TRIM33 (BioGRID) [PMID 37071664]; TSPYL1 (IntAct/BioGRID) [PMID 19596235, 37071664].
SLX4 interacts with TTLL12 (IntAct) [PMID 19596235]; UBA5 (IntAct) [PMID 19596235]; UBC (BioGRID) [PMID 24794496]; UBE2I (BioGRID) [PMID 25533188, 34187905]; UBE2O (IntAct) [PMID 19596235]; UBN1 (BioGRID) [PMID 37071664]; UBN2 (BioGRID) [PMID 37071664]; UBR5 (IntAct) [PMID 19596235]; UBTF (BioGRID) [PMID 37071664]; USP36 (BioGRID) [PMID 37071664]; USP45 (BioGRID) [PMID 25538220]; VARS1 (IntAct) [PMID 19596235]; VCP (BioGRID) [PMID 22902628]; VIRMA (BioGRID) [PMID 29507755]; WDR18 (BioGRID) [PMID 37071664]; WDR5 (BioGRID) [PMID 37071664]; WIZ (BioGRID) [PMID 37071664]; WRN (BioGRID) [PMID 37071664]; YEATS2 (BioGRID) [PMID 37071664]; ZBTB12 (BioGRID) [PMID 37071664]; ZBTB21 (BioGRID) [PMID 37071664]; ZBTB5 (BioGRID) [PMID 37071664]; ZBTB9 (BioGRID) [PMID 37071664]; ZFC3H1 (BioGRID) [PMID 37071664]; ZMIZ2 (BioGRID) [PMID 37071664].
SLX4 interacts with ZMYM2 (BioGRID) [PMID 37071664]; ZMYM4 (BioGRID) [PMID 37071664]; ZNF106 (BioGRID) [PMID 37071664]; ZNF281 (BioGRID) [PMID 37071664]; ZNF282 (IntAct) [PMID 19596235]; ZNF318 (BioGRID) [PMID 37071664]; ZNF451 (BioGRID) [PMID 37071664]; ZNF462 (BioGRID) [PMID 37071664]; ZNF512B (BioGRID) [PMID 37071664]; ZNF516 (BioGRID) [PMID 37071664]; ZNF518A (BioGRID) [PMID 37071664]; ZNF518B (BioGRID) [PMID 37071664]; ZNF644 (BioGRID) [PMID 37071664]; ZNF687 (BioGRID) [PMID 37071664]; ZYX (IntAct) [PMID 19596235].
SLX4 is affected by zinc(2+) (IntAct) [PMID 14681455, 19596236, 34804132].
SLX4 is in a complex with SLX1A (IntAct) [PMID 14681455, 19596236, 34804132]; SLX1B (IntAct) [PMID 14681455, 19596236, 34804132]; TERF2 (IntAct) [PMID 14681455, 24012755, 26774283].